# thyroid hormone signaling pathway

Organism: Homo sapiens
Source: Rat Genome Database Pathway Ontology annotations
Evidence codes: IDA direct assay

Thyroid hormone (TH) signaling pathway plays important roles in glucose and lipid metabolism. The TH receptors are nuclear receptors that once activated act as transcription factors. Low levels of TH stimulate the release of thyrotropin-releasing hormone (TRH) from the hypothalamus, in turn stimulating the secretion of thyroid-stimulating hormone (TSH) from the pituitary whose signaling then triggers TH production. TRH, TSH and TH signaling pathways are part of the hypothalamic-pituitary-thyroid (HPT) axis for which TH itself provides a negative regulatory loop.

Genes annotated directly (1):
- NCOA6 (nuclear receptor coactivator 6): IDA PMID:10866662

Identifier: PW:0000501
Synonyms: TH signaling pathway
Parent terms: is a signaling pathway pertinent to the brain and nervous system; is a tyrosine-based hormone signaling pathway
